Organism: Homo sapiens
Source: Human Phenotype Ontology gene annotations

Genes with this phenotype in their diseases (91):
- ADNP (activity dependent neuroprotector homeobox): ADNP-related multiple congenital anomalies - intellectual disability - autism spectrum disorder (OMIM:615873, 1/10)
- AKT3 (AKT serine/threonine kinase 3): Hemimegalencephaly (ORPHA:99802, occasional)
- AP4M1 (adaptor related protein complex 4 subunit mu 1): hereditary spastic paraplegia 50 (OMIM:612936)
- ARX (aristaless related homeobox): X-linked lissencephaly with abnormal genitalia (OMIM:300215)
- ATP6V1A (ATPase H+ transporting V1 subunit A): autosomal recessive cutis laxa type 2D (OMIM:617403, 1/1)
- ATXN3 (ataxin 3): Machado-Joseph disease (OMIM:109150)
- AVP (arginine vasopressin): neurohypophyseal diabetes insipidus (OMIM:125700)
- BCS1L (BCS1 ubiquinol-cytochrome c reductase complex chaperone): mitochondrial complex III deficiency nuclear type 1 (OMIM:124000, 1/2)
- BRAT1 (BRCA1 associated ATM activator 1): neonatal-onset encephalopathy with rigidity and seizures (OMIM:614498)
- C9orf72 (C9orf72-SMCR8 complex subunit): frontotemporal dementia and/or amyotrophic lateral sclerosis 1 (OMIM:105550)
- CHCHD10 (coiled-coil-helix-coiled-coil-helix domain containing 10): Frontotemporal dementia with motor neuron disease (ORPHA:275872, frequent)
- COX15 (cytochrome c oxidase assembly factor COX15): cardioencephalomyopathy, fatal infantile, due to cytochrome c oxidase deficiency 2 (OMIM:615119)
- CSF1R (colony stimulating factor 1 receptor): leukoencephalopathy, diffuse hereditary, with spheroids 1 (OMIM:221820)
- CYP27A1 (cytochrome P450 family 27 subfamily A member 1): Cerebrotendinous xanthomatosis (ORPHA:909, occasional)
- DNAJC13 (DnaJ heat shock protein family (Hsp40) member C13): Hereditary late-onset Parkinson disease (ORPHA:411602, occasional)
- DNM1L (dynamin 1L): encephalopathy, lethal, due to defective mitochondrial peroxisomal fission 1 (OMIM:614388, 1/1)
- DTYMK (deoxythymidylate kinase): neurodegeneration, childhood-onset, with progressive microcephaly (OMIM:619847, 1/2)
- DYRK1A (dual specificity tyrosine phosphorylation regulated kinase 1A): DYRK1A-related intellectual disability syndrome due to 21q22.13q22.2 microdeletion (ORPHA:268261, occasional)
- EHMT1 (euchromatic histone lysine methyltransferase 1): Kleefstra syndrome due to a point mutation (ORPHA:261652, very rare)
- EIF2B1 (eukaryotic translation initiation factor 2B subunit alpha): leukoencephalopathy with vanishing white matter 1 (OMIM:603896)
- EIF4A2 (eukaryotic translation initiation factor 4A2): neurodevelopmental disorder with hypotonia and speech delay, with or without seizures (OMIM:620455, 1/1)
- EIF4G1 (eukaryotic translation initiation factor 4 gamma 1): Hereditary late-onset Parkinson disease (ORPHA:411602, occasional)
- ERCC6 (ERCC excision repair 6, chromatin remodeling factor): cerebrooculofacioskeletal syndrome 1 (OMIM:214150, 1/1)
- ESAM (endothelial cell adhesion molecule): neurodevelopmental disorder with intracranial hemorrhage, seizures, and spasticity (OMIM:620371, 2/2)
- ETFA (electron transfer flavoprotein subunit alpha): multiple acyl-CoA dehydrogenase deficiency (OMIM:231680)
- ETFB (electron transfer flavoprotein subunit beta): multiple acyl-CoA dehydrogenase deficiency (OMIM:231680)
- ETFDH (electron transfer flavoprotein dehydrogenase): multiple acyl-CoA dehydrogenase deficiency (OMIM:231680)
- FARS2 (phenylalanyl-tRNA synthetase 2, mitochondrial): combined oxidative phosphorylation defect type 14 (OMIM:614946)
- FUS (FUS DNA/RNA binding protein): Frontotemporal dementia with motor neuron disease (ORPHA:275872, frequent)
- GBA1 (glucosylceramidase beta 1): Hereditary late-onset Parkinson disease (ORPHA:411602, occasional)
- GDAP2 (ganglioside induced differentiation associated protein 2): spinocerebellar ataxia, autosomal recessive 27 (OMIM:618369, 1/1)
- GIGYF2 (GRB10 interacting GYF protein 2): Hereditary late-onset Parkinson disease (ORPHA:411602, occasional)
- GLS (glutaminase): developmental and epileptic encephalopathy, 71 (OMIM:618328, 1/3)
- GRN (granulin precursor): GRN-related frontotemporal lobar degeneration with Tdp43 inclusions (OMIM:607485)
- HSD17B4 (hydroxysteroid 17-beta dehydrogenase 4): d-bifunctional protein deficiency (OMIM:261515)
- HTT (huntingtin): Huntington disease (OMIM:143100)
- IARS2 (isoleucyl-tRNA synthetase 2, mitochondrial): Leigh syndrome (ORPHA:506, frequent)
- KARS1 (lysyl-tRNA synthetase 1): Early-onset progressive leukoencephalopathy-central nervous system calcification-deafness-visual impairment syndrome (ORPHA:3240, frequent)
- KCNT1 (potassium sodium-activated channel subfamily T member 1): developmental and epileptic encephalopathy, 14 (OMIM:614959)
- KDM3B (lysine demethylase 3B): Diets-Jongmans syndrome (OMIM:618846, 1/12)
- KICS2 (KICSTOR subunit 2): autosomal recessive intellectual developmental disorder 83 (OMIM:621100, 2/4)
- KMT2C (lysine methyltransferase 2C): Kleefstra syndrome due to a point mutation (ORPHA:261652, very rare)
- L2HGDH (L-2-hydroxyglutarate dehydrogenase): L-2-hydroxyglutaric aciduria (OMIM:236792)
- LONP1 (lon peptidase 1, mitochondrial): Pyruvate dehydrogenase E1-alpha deficiency (ORPHA:79243, frequent)
- LRPPRC (leucine rich pentatricopeptide repeat containing): congenital lactic acidosis, Saguenay-Lac-Saint-Jean type (OMIM:220111)
- LRRK2 (leucine rich repeat kinase 2): Hereditary late-onset Parkinson disease (ORPHA:411602, occasional)
- MAN2B1 (mannosidase alpha class 2B member 1): alpha-mannosidosis (OMIM:248500)
- MAN2B2 (mannosidase alpha class 2B member 2): Congenital disorder of glycosylation, type 1EE (OMIM:621140, 1/1)
- MAPT (microtubule associated protein tau): supranuclear palsy, progressive, 1 (OMIM:601104); Pick disease (OMIM:172700)
- MOCS1 (molybdenum cofactor synthesis 1): sulfite oxidase deficiency due to molybdenum cofactor deficiency type A (OMIM:252150)
- MOCS2 (molybdenum cofactor synthesis 2): sulfite oxidase deficiency due to molybdenum cofactor deficiency type B1 (OMIM:252160)
- MTOR (mechanistic target of rapamycin kinase): Hemimegalencephaly (ORPHA:99802, occasional)
- NARS2 (asparaginyl-tRNA synthetase 2, mitochondrial): combined oxidative phosphorylation defect type 24 (OMIM:616239)
- NAXD (NAD(P)HX dehydratase): NAD(P)HX dehydratase deficiency (OMIM:618321)
- NDUFS8 (NADH:ubiquinone oxidoreductase core subunit S8): mitochondrial complex I deficiency, nuclear type 2 (OMIM:618222, 1/1)
- NGLY1 (N-glycanase 1): congenital disorder of deglycosylation 1 (OMIM:615273, 1/1); Alacrimia-choreoathetosis-liver dysfunction syndrome (ORPHA:404454, occasional)
- NOTCH3 (notch receptor 3): autosomal recessive cerebral arteriopathy with subcortical infarcts and leukoencephalopathy 1 (OMIM:621295, 1/1)
- PAX2 (paired box 2): renal coloboma syndrome (OMIM:120330)
- PDHA1 (pyruvate dehydrogenase E1 subunit alpha 1): Pyruvate dehydrogenase E1-alpha deficiency (ORPHA:79243, frequent)
- PIGA (phosphatidylinositol glycan anchor biosynthesis class A): multiple congenital anomalies-hypotonia-seizures syndrome 2 (OMIM:300868, 1/1)
- PIK3CA (phosphatidylinositol-4,5-bisphosphate 3-kinase catalytic subunit alpha): Hemimegalencephaly (ORPHA:99802, occasional)
- PLA2G6 (phospholipase A2 group VI): neurodegeneration with brain iron accumulation 2A (OMIM:256600, 1/1)
- PLP1 (proteolipid protein 1): Pelizaeus-Merzbacher disease, connatal form (ORPHA:280210, very frequent)
- PMPCA (peptidase, mitochondrial processing subunit alpha): autosomal recessive spinocerebellar ataxia 2 (OMIM:213200)
- POLG (DNA polymerase gamma, catalytic subunit): mitochondrial DNA depletion syndrome 4a (OMIM:203700, 2/3)
- PRNP (prion protein (Kanno blood group)): Huntington disease-like 1 (ORPHA:157941, occasional); Spongiform Encephalopathy with Neuropsychiatric Features (OMIM:606688)
- PSEN1 (presenilin 1): Pick disease (OMIM:172700)
- RANBP2 (RAN binding protein 2): familial acute necrotizing encephalopathy (OMIM:608033); Familial acute necrotizing encephalopathy (ORPHA:88619, frequent)
- RNU4-2 (RNA, U4 small nuclear 2): neurodevelopmental disorder with hypotonia, brain anomalies, distinctive facies, and absent language (OMIM:620851, 12/12)
- RNU5B-1 (RNA, U5B small nuclear 1): neurodevelopmental disorder with seizures and joint laxity (OMIM:621302, 2/2)
- SCO2 (synthesis of cytochrome C oxidase 2): cardioencephalomyopathy, fatal infantile, due to cytochrome c oxidase deficiency 1 (OMIM:604377, 3/3)
- SERPINI1 (serpin family I member 1): familial encephalopathy with neuroserpin inclusion bodies (OMIM:604218)
- SNCA (synuclein alpha): Hereditary late-onset Parkinson disease (ORPHA:411602, occasional); autosomal dominant Parkinson disease 1 (OMIM:168601)
- SQSTM1 (sequestosome 1): Frontotemporal dementia with motor neuron disease (ORPHA:275872, frequent)
- TARDBP (TAR DNA binding protein): Frontotemporal dementia with motor neuron disease (ORPHA:275872, frequent)
- TBCD (tubulin folding cofactor D): early-onset progressive diffuse brain atrophy-microcephaly-muscle weakness-optic atrophy syndrome (OMIM:617193)
- TBK1 (TANK binding kinase 1): Frontotemporal dementia with motor neuron disease (ORPHA:275872, frequent)
- TBP (TATA-box binding protein): spinocerebellar ataxia type 17 (OMIM:607136)
- TEFM (transcription elongation factor, mitochondrial): combined oxidative phosphorylation deficiency 58 (OMIM:620451, 1/1)
- TFG (trafficking from ER to golgi regulator): hereditary motor and sensory neuropathy, Okinawa type (OMIM:604484)
- THOC2 (THO complex subunit 2): intellectual developmental disorder, X-linked, syndromic, Kumar type (OMIM:300957, 1/6); X-linked intellectual disability-short stature-overweight syndrome (ORPHA:457240, occasional)
- TLR3 (toll like receptor 3): immunodeficiency 83, susceptibility to viral infections (OMIM:613002)
- TREM2 (triggering receptor expressed on myeloid cells 2): polycystic lipomembranous osteodysplasia with sclerosing leukoencephalopathy 1 (OMIM:221770)
- TSEN54 (tRNA splicing endonuclease subunit 54): pontocerebellar hypoplasia type 4 (OMIM:225753, 1/1); pontocerebellar hypoplasia type 2A (OMIM:277470)
- TYROBP (transmembrane immune signaling adaptor TYROBP): polycystic lipomembranous osteodysplasia with sclerosing leukoencephalopathy 1 (OMIM:221770)
- UBQLN2 (ubiquilin 2): amyotrophic lateral sclerosis type 15 (OMIM:300857)
- UNC13A (unc-13 homolog A): neurodevelopmental disorder with hypotonia, epilepsy, and absent speech (OMIM:621455, 1/1)
- VCP (valosin containing protein): Frontotemporal dementia with motor neuron disease (ORPHA:275872, frequent)
- VPS35 (VPS35 retromer complex component): Hereditary late-onset Parkinson disease (ORPHA:411602, occasional)
- YY1 (YY1 transcription factor): Gabriele-de Vries syndrome (ORPHA:506358, occasional)
- ZNF335 (zinc finger protein 335): microcephalic primordial dwarfism due to ZNF335 deficiency (OMIM:615095)

Further genes annotated to more specific terms (18):
MT-ATP6, ADAR, MT-TT, NUP62, PPP2R5C, CNTN2, ATXN2, ATXN8OS, NUP54, COQ4, SNCAIP, VRK1, PRKN, NR4A2, SLC25A46, ADH1C, ABCB7, FBXO7

Phenotype: Gliosis
Gliosis is the focal proliferation of glial cells in the central nervous system.
Identifier: HP:0002171
Synonyms: Cerebral gliosis; Excess astrocytes in brain
Parent terms: is a Abnormal glial cell morphology
Child terms with annotated genes: Basal ganglia gliosis (11); Substantia nigra gliosis (14); Cerebellar gliosis (4); Hippocampal sclerosis (3)
